# positive regulation of T-helper 17 cell lineage commitment

Organism: Danio rerio
Source: Gene Ontology annotations
Aspect: biological process
Evidence codes: ISS sequence or structural similarity

Any process that activates or increases the frequency, rate or extent of T-helper 17 cell lineage commitment.

Genes annotated directly (2):
- brd4 (bromodomain containing 4): involved in, ISS
- opa1 (OPA1 mitochondrial dynamin like GTPase): involved in, ISS

Identifier: GO:2000330
Synonyms: positive regulation of T-helper 17 cell fate commitment; positive regulation of Th17 cell lineage commitment; positive regulation of Th17 fate commitment
Parent terms: is a positive regulation of cell fate commitment; is a positive regulation of T-helper 17 cell differentiation; is a regulation of T-helper 17 cell lineage commitment
Regulates: positively regulates T-helper 17 cell lineage commitment
